Phenotype: sensitive to aculeacin A
Species: Schizosaccharomyces pombe
Database: PomBase single-locus phenotype annotations
Description: A phenotype observed in the vegetative growth phase of the life cycle in which cells show increased sensitivity to aculeacin A. Cells stop growing (and may die) at a concentration of aculeacin A that allows wild type cells to grow.
Identifier: FYPO:0001966
Synonyms: hypersensitive to aculeacin A; sensitive to aculeacin A during vegetative growth
Parent terms: is a increased sensitivity to chemical during vegetative growth

Genes whose perturbation gives this phenotype (6):
- bgs4 (cell wall and secondary septum 1,6 branched 1,3-beta-glucan synthase catalytic subunit Bgs4): pbr1-6 (amino_acid_mutation, Not assayed or wild type, cell growth assay) PMID:7592316
- its8 (pig-N family GPI synthesis protein): its8-1 (amino_acid_mutation, Not assayed or wild type, cell growth assay) PMID:11297516
- par1 (serine/threonine protein phosphatase PP2A regulatory subunit B-56 Par1): par1delta (deletion, cell growth assay) PMID:11380623
- pck2 (protein kinase C Pck2): sts6-8 (unknown, Not assayed or wild type, cell growth assay) PMID:9405296
- rho2 (Rho family GTPase Rho2): rho2delta (deletion, cell growth assay) PMID:9405296
- sts5 (Dis3L2-like 3'-5'-exoribonuclease): sts5-7 (unknown, Not assayed or wild type, cell growth assay) PMID:9405296
